# DMRT1 (doublesex and mab-3 related transcription factor 1)

Organism: Homo sapiens
Source: ChEA3 tissue library, endocrine glands
Content: genes co-expressed with the factor in samples of this tissue

Co-expressed genes (300):
RP11-36C20.1 EEF1A1P28 HSPE1P8 KB-1683C8.1 RPS6P25 RPL7AP4 TIMM8BP2 RPL4P5 CASP14 RP11-122G18.7 MT1A ABC7-42391500H16.4 RPS3AP26 XXYAC-YRM2136_A.2 FTLP2 RPSAP5 RPL13AP6 RP11-624L12.1 RP11-367G18.2 RPS3AP41 GAPDHP44 PABPC3 LDHAP4 NMRK2 RPL7AP11
RP11-391L3.5 RPS2P28 RP3-393P12.1 SSR4P1 ZNHIT1 RP11-144L1.8 EEF1DP1 RNF7P1 IAH1 GSTA12P RPL7P2 EEF1A1P34 CFAP57 RP1-292B18.1 RP11-820K3.3 RP11-824M15.3 ECE2 RPL7P1 RP11-274E7.2 RP11-112J1.1 TUBB8P9 TPI1P2 RPL19P21 H2AZP1 MMAB
HSPD1P1 GOT2P3 RP11-627K11.1 TRAPPC2L CHCHD2P8 TOMM6 RPL7P26 IL12B ATP5MGP3 MOBP FHIT HSPD1P5 SMIM19 RP11-183G22.1 SLC25A5P3 TCEANC RP11-79L9.2 HSPE1P6 RP11-193H5.8 RP11-146N23.1 LDHAP7 HSPB1P2 G6PC1 RP11-507E23.1 CHCHD2P2
RPS18P12 RP11-324J13.1 PSTK RPL15P3 MTCO1P45 PRICKLE4 SPATA24 RPL18AP16 RPL35AP35 RP11-430L17.1 MTIF3 DYNLT1 CTD-2616J11.11 RAMACL RPS19P3 RPS10P5 RP11-630I5.1 WDR83 HMGN1P35 SCGB2B2 CTD-2267D19.4 DNAAF6 TIMM8B RPL21P39 RP11-436J20.1
RP11-204K16.1 ATP5MC2P4 RP11-330L19.2 AC140076.1 RPL5P3 RP4-575N6.2 RPS7P10 RPS2P55 P2RY11 RPL3P3 MSRB1 RP11-771F20.1 RPL31P28 CIAO2A RPL17P33 RP11-977G19.10 RP1-40G4P.1 PIERCE1 ZIM3 RP11-24H1.1 FKBP1C SNU13 RP13-585F24.1 IFI27L1 RP1-199J3.5
CASKIN1 RAB6C-AS1 MRPS24 HSP90AA4P RP11-405L18.4 SOD1P3 MYL6P5 ACOT1 PPIAP13 VWCE METTL5 RAX2 EEF1A1P30 RP4-706A16.3 ASGR1 IL12RB1 EME1 RPL13AP5 RPL23AP58 PIGU TPT1P9 LRTOMT RP11-346C16.4 TUFMP1 METTL25
RP11-79E3.1 TMEM239 EEF1A1P1 RP13-130D24.1 RPL13AP7 PTMAP5 FTH1P11 AL354828.1 RPS7P11 OPRM1 PRDX3P1 RPL5P1 RPUSD3 UBL7 ELAVL3 MOG HSP90AA2P TBXA2R RPL5P24 RPP25L RP13-383K5.4 S100A11P2 RP11-81A1.3 RPL13AP20 TUBB4BP3
NNAT PGAM1P2 GTF2H5 RPL29P28 CDH26 HMGB1P1 AC003080.4 AC009413.2 MIF MIX23P3 GAPDHP70 RP11-296P7.4 PHB1P4 FTLP17 AC007386.3 RPL32P9 RPL23AP41 RPS7P14 RP11-569A2.2 RPS15AP17 MT1JP ALG1L15P TRAPPC2P3 GAPDHP19 CTD-2200P10.1
PRSS3P3 EI24P2 RP11-471B18.1 RP11-536C10.1 ATP6V1E1P1 ELAVL2 SMARCE1P6 RP11-543E8.2 RP11-107F6.4 SHISA4 IGHV7-81 RP11-255B23.1 PRDX2P4 GSTA7P RP11-178D12.2 FDPSP3 UBBP3 RPL37P6 RPL5P29 AC021016.7 TXNDC9 AC009948.7 HMGN1P3 MTX1LP RP11-373E16.1
RP11-14K2.1 SSBP1 FDPSP5 RPS23P9 NPM1P4 C7orf25 PGAM4 AC074117.13 RP11-290O12.1 LY6G5B AC008132.13 PPIAP2 STRADBP1 MRPL1 HMGN2P36 NAA35 RPL10AP2 TBCAP1 NTHL1 ATP5MC2P1 NHP2P1 ELOBP2 RP11-1109M24.14 RPL17P50 HNRNPKP2
RP11-153M3.1 RP11-84O12.2 COPS7B CHCHD2P11 IMPG1 BNIP3P28 S100P EEF1A1P17 AC010132.11 RPS26P13 MRPL4 RPL35P1 RP11-447H19.3 CHCHD2P7 TRIM61 CTB-162E12.1 RBKS LA16C-60G3.7 RP11-16L9.1 SERF1B RANGRF COA3 SLC12A5 RP11-832N8.1 RPS3AP49
EEF1B2P1 RPL26P30 ABCC6P2 NPFF TMEM35B EIF4BP7 GAPDHP21 RPL5P23 AC104532.2 CAMK1G RP11-415K20.1 CTD-2194F4.2 ST13P5 RABEPK AC016734.2 FAM229B GCA PRR13P2 RP11-137N23.1 BRI3BPP1 RP11-449L13.2 ABC13-48559800H2.1 GAPDHP63 GAPDHP2 RPL13AP3
